# HP_ABNORMAL_RENAL_TUBULAR_LUMEN_MORPHOLOGY

Organism: Homo sapiens
Source: MSigDB 2026.2.Hs, Human Phenotype Ontology

Abnormal renal tubular lumen morphology. Abnormal structure or form of the lumen (opening) of kidney tubules. [PMID:23101152]

Members (5):
CRB2 DCDC2 SLC41A1 TMEM67 TULP3

Exact source: HP:0032950
